Organism: Candida parapsilosis CDC317
Source: Gene Ontology annotations
Aspect: biological process
Evidence codes: IEA electronic annotation

Genes annotated directly: acts upstream of or within, IEA (4):
AUT7, BPH1, CPAR2_405720, CPAR2_703940

Further genes annotated to more specific terms (5):
- CPAR2_212950 (uncharacterized protein)
- YPT31 (Rab family GTPase)
- YPT72 (Rab family GTPase)
- CPAR2_207470 (uncharacterized protein)
- VPS1 (dynamin-like GTPase)

GO term: vacuole organization
A process that is carried out at the cellular level which results in the assembly, arrangement of constituent parts, or disassembly of a vacuole.
Identifier: GO:0007033
Synonyms: vacuole organisation
Parent terms: is a organelle organization
Child terms with annotated genes: lytic vacuole organization (1); vacuole fusion (3); autophagosome organization (1)
